GO term: seminal clot liquefaction
Species: Sus scrofa
Database: Gene Ontology annotations
Description: The reproductive process in which coagulated semen becomes liquid following ejaculation, allowing the progressive release of motile spermatozoa.
Identifier: GO:0070684
Synonyms: semen liquefaction
Parent terms: is a multicellular organismal reproductive process; part of insemination
Aspect: biological process
Evidence codes: IEA electronic annotation

Genes annotated directly (1):
- SERPINA5 (serpin family A member 5): involved in, IEA
